purine-containing compound transmembrane transport
Xenopus laevis, Gene Ontology annotations

The process in which a purine-containing compound is transported across a membrane. A purine-containing compound is any compound that contains purine or a formal derivative thereof.

Identifier: GO:0072530
Synonyms: purine-containing compound membrane transport
Parent terms: is a transmembrane transport; is a nitrogen compound transport
Child terms with annotated genes: acetyl-CoA transmembrane transport (2); coenzyme A transmembrane transport (1); mitochondrial ADP transmembrane transport (5); guanine nucleotide transmembrane transport (1); mitochondrial ATP transmembrane transport (7)
Aspect: biological process
Evidence codes: IEA electronic annotation

Genes annotated directly (2):
- slc17a9.S (solute carrier family 17 member 9 S homeolog): acts upstream of or within, IEA
- slc17a9.L (solute carrier family 17 member 9 L homeolog): acts upstream of or within, IEA

Further genes annotated to more specific terms (11):
- slc25a5.L (solute carrier family 25 member 5 L homeolog)
- slc25a4.L (solute carrier family 25 member 4 L homeolog)
- slc25a42.S (solute carrier family 25 member 42 S homeolog)
- slc25a24.L (solute carrier family 25 member 24 L homeolog)
- slc33a1.S (solute carrier family 33 (acetyl-CoA transporter), member 1 S homeolog)
- lrrc8e.L (leucine rich repeat containing 8 VRAC subunit E L homeolog)
- slc33a1.L (solute carrier family 33 (acetyl-CoA transporter), member 1 L homeolog)
- slc25a47.L (solute carrier family 25 member 47 L homeolog)
- slc25a4.S (solute carrier family 25 member 4 S homeolog)
- slc25a5.S (solute carrier family 25 member 5 S homeolog)
- slc25a24.S (solute carrier family 25 member 24 S homeolog)
